Gene list: hematologic cancer
Species: Homo sapiens
Database: Harmonizome dataset GWASdb SNP-Disease Associations
Description: An immune system cancer located_in the hematological system that is characterized by uncontrolled cellular proliferation in blood, bone marrow and lymph nodes. (Human Disease Ontology, DOID_2531)
Link: http://jjwanglab.org/gwasdb/gwasdb2/gwasdb2/go_trait/DOID:2531
Set type: disease
Association: gene-disease associations by manual GWAS curation
Measurement: genetic association by data aggregation from genome-wide association and other genetic association studies

Genes (1463):
ST6GAL1, MGAT3, SMARCB1, B4GALT1, ABCF2, KMT5B, BACH2, LAMB1, HLA-DQB2, SLC38A10, RECK, CACNA1I, SEPHS1, ALDH1L2, SNORD48, RYR2, MX1, ITGB3, PLCG2, LRRTM4, EGF, CEP131, FOXP2, SNTG1, RELL1,
ARMC3, CLRN1-AS1, RALGAPA2, AAA1, TRIM5, VAV2, ITGA11, STAB2, ELL2, SGCZ, ARID5B, KCNIP4, EPAS1, RPL22L1, EPB41L2, LOC729911, TMEM132D, SMYD1, SMYD2, SLC22A5, SHISA6, SLIT1, SBF1, IGF2BP3, CACNB1,
LOC286190, CPNE8, COL19A1, GLI3, CCDC40, PARVB, SORBS1, TRIM6, SKI, POU6F2, PRKG1, CTIF, CNTNAP5, EYS, ANGPT1, RTCB, PTPRT, LINC00469, MDC1, ABI3, ZNF423, CDH13, JAKMIP1, AUTS2, TOPAZ1,
AGR2, LOC100505940, NRG3, ETV6, CHD2, SKIC2, CDK18, LBR, PLD5, ELMO1, GFRA1, EIF2B4, REC114, LINGO2, PDSS2, CYFIP2, SCUBE1, ACO1, LRRC4C, TMEM182, SLC8A3, ZNF804B, LBP, CSMD1, DYRK1A,
NSMAF, SLC26A3, FMNL2, PRKN, PIK3AP1, FRY, CNTN1, GPM6A, ANO2, LNPEP, MDGA2, EFCAB6, FOXP1, USH2A, GRM3, ROBO2, CNN1, MPRIP, MTSS1, MAGI1, LOC100132735, SYT9, ABCB9, DNAH10, TAF3,
PTGER3, CACNA1E, GPR158, ABCC6, DNAL4, CEP170B, BEND7, IPO8, TMEM255B, PRKD1, TBC1D14, IGFBP7, HUNK, SYNGR1, MON2, TTLL2, ATF6, LOC100132731, CNTNAP2, LOC643962, DNER, HRH1, CADPS, TENT2, DNASE2B,
TEK, PROX2, GPX2, VPS13C, DOCK2, EMC9, PNOC, UMODL1, PTGFR, PLCH1, PRICKLE2, BORCS8-MEF2B, PTPRR, LRP1B, RAB3C, MEGF10, IKZF1, GPATCH4, TNPO3, SMC1B, JAK2, SMG7, HLA-DQA1, SNAPC4, TSBP1,
KCTD10, MED4, GOLGB1, ENTPD3, ABI3BP, ABO, SLCO1B1, GEN1, NDUFA13, PEX6, GNB1L, SLF2, FAM20A, SPRED2, RBM39, MRPS17, TGM5, KIAA1328, EEF1D, CEBPE, NMRAL1, NDUFV3, GPR161, DDC, INTS9,
PLA2G4C, SP140, TMEM128, PYGM, ERCC3, RAB23, BBS2, CERS5, GATAD2A, GATA3, TMEM156, JAKMIP3, CLRN2, HSD17B12, MBNL1, RABEP1, C1orf115, GLIS3, CARD8, FAS, ODF2L, BRCA1, RAB5C, PTPRD, USP13,
UROS, ARHGEF19, CTSH, SLC7A8, RAB31, DCTN5, TTC21A, PIP4K2A, PIGF, ENTPD1, SPRYD4, PACSIN2, CACNA2D3, CRHR1, P4HA3, TMEM129, ZNF207, ST8SIA6, GAK, ARHGEF15, SMG1, IRF4, SEC16A, ATG10, TTK,
RBFOX1, CMAHP, NTNG1, CENPQ, ERAP1, KIF24, IGFLR1, TRAF5, VRK3, ABCC3, LHFPL6, ACOXL, TAMM41, RANGAP1, ACAP1, UBAP2L, ATXN1, MRPL52, TAPBPL, RCHY1, ASTN2, PTPRJ, QRSL1, GRB10, GSTM3,
USF1, EHD4, TTC3, IRF8, PYGL, EEF1G, ZNF559, ZFYVE19, TP63, APOBEC3B, WNK1, DNAH17, ALDH7A1, IQCB1, BCAT2, CPEB4, YIPF7, GTF2H1, ACLY, NCAPD2, RPTOR, SPRYD7, LIN52, UQCC5, UNC5C,
SPTLC2, KDM4D, PRRC2A, CDKN2A, PRPF6, TAX1BP1, IQGAP2, ARHGDIB, SLC39A11, KHNYN, DAB1, RIN3, N4BP2, CBX7, TYW1, VASP, BAK1, FBXW8, PRH1-PRR4, NDUFAF2, LOC400794, EMC8, POC1B, WWOX, ERGIC1,
CDKN2B-AS1, RNF32, SLC25A16, POLR1A, BTNL2, SPG7, TSEN2, DNAH11, ABHD12, MAGI2, LRGUK, XPO7, CNPY4, CEP89, PKHD1L1, CALHM2, PDCD11, GALNT18, MCTP1, SEC31A, GPC6, MEIOB, MAP1LC3B2, COL24A1, KLHL23,
SSR1, PVT1, GEMIN4, TLCD3A, MCM3AP, C21orf91-OT1, STYXL1, RNASET2, MB21D2, ANKS1B, CLIC5, ITPR2, GRIA4, CDKAL1, PM20D2, CDCA7L, AOX2P, POLR1D, HSPBAP1, EBI3, WDR35, EEF1AKMT3, CENATAC, AKAP7, RPA2,
HIVEP3, ZNF117, RORA, BAG6, PTPN1, TTC7A, DNAAF9, TTI2, ADTRP, SLC7A7, MYNN, GABARAPL2, TESK2, ABHD10, EIF2AK1, ZNF148, PRKAA2, ZNF230, SH2D3A, MAP3K1, SP4, CGGBP1, ALDH9A1, RSU1, FER1L4,
RHOQ, APP, TRERF1, TRA2A, SLC24A3, CDH12, CDKL1, MSH3, LOC284837, SURF4, TYMS, C4orf33, PTPRO, MTX3, SOCS5, SLCO3A1, PRCP, ZBTB25, SLCO1A2, KLB, MRPL14, DISC1, KSR2, SAR1A, ERC2,
BMPR1B, NDUFAB1, ATG2B, EXOSC7, GIPC2, MALRD1, VAV1, TEP1, SNX29, NBEA, CCHCR1, BCL2, UEVLD, CFAP61, AIG1, UBASH3A, GALNTL6, NCOA3, NTMT2, TBXAS1, CDH23, NELL1, FRMD4A, TSPAN10, PBX2,
ITGB2, SLFN5, HLA-DRA, FBLN5, C1QTNF3-AMACR, LEPR, NAALADL2, ABCC1, OSTF1, BAALC, MACROD2, DGKB, NMNAT1, KCNE4, THSD4, FCRLB, WDR41, CNTN5, FGD6, SMG6, CCDC174, LOC100507616, GNA12, CD69, ATXN2L,
NUP210, LRRC23, NOTCH4, PIGN, SOX5, ST6GALNAC3, ZNF333, DLG2, SHLD1, KDELR3, SLC6A17, ADAMTS9, AFAP1, HSF2BP, DOCK7, LOC284294, CEP72, DCPS, AHI1-DT, COL13A1, HMGXB3, UBA6, TMF1, PAQR5, RNF14,
RIT2, PDE4B, TSGA10, RALYL, ZNF607, UFSP2, LOC100133286, NMT2, OSBPL3, EAF2, BCL2L12, MTUS2, KCNMB2, TAP2, LAMA2, ESRRG, LRMDA, LMBRD2, ARHGAP15, NUAK2, MAP3K5, CTSS, CIITA, MAML2, NPFFR1,
TBC1D10A, KIAA1217, TMC3, EPS8L2, GNPTAB, ASPA, UTRN, GSDMB, ITIH1, RAB2A, CCND1, PARD3, S100B, CPSF2, APTX, CNDP2, SGPP2, PSORS1C1, CHTOP, SEC61A2, ARMS2, ABHD16A, AHRR, PLPP3, BRWD1,
CRCP, RASAL1, RGS3, RAD51, CASR, CIT, RBM6, LOC645177, BLK, PEAK1, TBCA, ABR, ULK4, CLIP2, AGA, PLEKHA4, ITGA2, XAB2, TRMT10C, MICAL2, P2RX7, MEI1, TCP11L1, ASB3, SLC7A2,
IL1RN, ALDH3A2, LY86-AS1, TAF1B, FAM151A, ANKIB1, FOXRED1, TTLL5, PPA1, TAFA1, SGCG, ZNF501, ZNF10, LEF1, FNDC3B, HSPA1B, GFM1, GRIK1, YES1, BFSP1, SLC22A23, MANBA, FBXO11, PCNP, PCNX1,
RALB, PAK6, CHST14, VIRMA, TMTC4, EGFLAM, NMNAT2, SNF8, DAG1, CDA, C6orf52, FYB2, MUTYH, DDX18, HCG23, DLGAP1, ZNF132, CCT5, ZNF471, NEGR1, YJU2B, CA10, CTNND2, TCF12, LOC100507002,
ATF2, IGF1R, HTR1F, ZNF146, HDAC4, FIG4, NSD1, LY6G6C, MARCHF1, SPINT2, SCAI, USP48, IL26, ARSB, CAMTA2, SEMA3C, POLR1E, FRK, IRAK2, NLRP2, P2RY2, CHID1, GOSR2, RACK1, MBOAT1,
AK5, C12orf60, C19orf12, ACP6, LRRC34, FARP2, LINC00486, ABCA11P, VTI1A, SASH1, PTGR1, DNHD1, RUNX1, DNAAF10, C9orf43, SGMS1, VARS2, NME4, FANCA, UBR3, CD5L, SMARCA5, VSTM2L, KCNK5, C8A,
EFCAB11, RIMBP2, DNAH14, UNC13C, MCOLN2, CASP8, CCDC25, TREML2, FAM221A, TASOR, SRRM4, ACSL3, TUSC3, TCP11L2, AGBL1, PAK5, SPATC1, ADARB1, SRGAP1, SUN1, ZNF668, NPC1L1, GNAL, HMOX2, AOX1,
MAP3K3, PRKD2, RAB10, F13A1, TBC1D15, SYN3, RASGRF2, FLNB, OCA2, CATSPERD, COL11A2, ACTN4, TMCC1, FCRL1, MEGF11, RNF181, APBB2, NGFR, TIMCC, CFAP54, OR51B5, CALD1, NEBL, MYO1D, ACACA,
PCDHGC4, VPS13D, ALKBH8, FARS2, ZDHHC21, GPLD1, PLGRKT, PLXDC2, DTNB, GPR180, C11orf21, DRD2, RCC2, SKAP1, ABL1, CDH4, CACNA1A, FAT3, RBPJ, MTERF4, LRRC31, LRRIQ4, TNFRSF13B, ETFRF1, MYCBP2,
CLMP, YAF2, RMP64, ZNF215, NPAS2, NDUFS8, CRYBG1, MAP3K7CL, MYO10, TANGO2, TBCD, NOS2, ASIC2, TXNRD2, DENND1A, IL13, MAN2A1, UBE2D3, HPF1, USP3, RNF43, PHYH, CEP350, PLCXD3, ATF5,
CDH8, SMPD3, SLC35D4, NUP210L, LINC00320, TNFSF11, TUT7, SPINK8, ZNF3, STAB1, FMN2, PCNX2, ANKAR, TAF1C, WDFY2, QPCT, OTOF, NFKBIZ, COL22A1, UQCRB, GALNT14, VWA7, CMBL, RSPO2, SCAMP1,
NR4A3, ZER1, MRPL36, EXT1, TBC1D7, TRIM34, NLRP14, EML6, RNF212, EXOC2, BIRC5, RCBTB1, MIGA2, MRPS28, EIF4E3, SLC35F3, GNL2, MYLK-AS1, PTGIS, ZFHX4, USP6NL, PNPLA3, SHANK3, PSMA2, CALN1,
CNST, DNAAF1, RMDN3, ANTXR1, C1orf162, RUNX2, RSPRY1, USP49, OTOL1, L3HYPDH, SEMA5A, TRIQK, FHIT, INKA2, GUCY2C, LIMK2, IL17RD, ROR1, TRIM54, ZNF304, WFDC8, DNM1, RESF1, FBXO45, CPT1A,
DNAH1, FHIP2B, TRIM71, SHISA9, PSORS1C2, ANXA5, SEMA5B, NEK9, EIF4G3, LOC100630923, BTBD8, SVEP1, RCOR3, RBMS2, ART3, CLSTN2, IVD, CELF4, FAM81A, AKAP3, TMC1, VAMP8, SH3TC1, NUBPL, FRYL,
MYH11, LYRM7, GIMAP6, SPOCK1, ZG16B, ELAPOR1, RGL1, PLEC, IRS1, WASL, ASRGL1, AXIN1, DGKE, MYO7A, TARBP1, CRIM1, ALK, DGKD, NBAS, CSF3R, PUS7L, MAEA, ANXA6, NDC80, NMT1,
SPTLC3, STX7, ME2, FLYWCH1, ZMAT4, TMEM232, ADCY10, IL16, GIMAP4, DSCAM, PLEKHG4B, CHN2, DEAF1, NKAIN2, DOCK10, SRC, NUBP2, CCSER1, PAXIP1, PPIL3, ARHGAP26, LY6G6E, TTC29, PATJ, CARMIL1,
STX11, ACSS3, MGME1, SESTD1, ZSCAN31, LRRC47, MCMBP, TRPM1, GNAO1, LSM14A, GCKR, BMP5, MAS1, GALNT17, ARAP2, TMEM220, DCHS2, CRYM, MROH2B, GSR, IL10, BCAS4, MSH4, HECW2, FLVCR1,
RPN2, MIB1, ABCC10, HIGD1C, TMEM117, CLCA4, HEG1, PLEKHM3, MMP16, KYNU, CPLX4, GGNBP2, EPPIN-WFDC6, DELEC1, GIMAP7, RAMP1, ACAN, SH3BGR, NLRC5, IFT57, CARINH, CDC16, WNT16, IQGAP1, NOM1,
PKD1L2, NECTIN1, TEKT5, WNT3, NCOA4, GATB, NALF1, LOC100287010, FAR2, SSBP3, THSD7A, PYY, TJP1, TIAM1, CERS6, TESPA1, NUP188, AGBL4, ADGRF2P, LINC00254, GNAZ, BFSP2, RBM27, PRPSAP2, GMDS,
PDE4C, TERT, SEL1L3, ITGB1BP1, ROBO1, TTC17, HMBOX1, ZNF616, GFM2, CCDC80, HFE, PFN4, DOCK9, ADGRD2, WDR59, KALRN, WNT5B, RXFP1, PPP1CB, FYB1, CRACD, KIF26B, MADD, ZNF57, ITGB3BP,
SEMA3F, DLEU2, FTO, PML, PTPRM, TOR3A, VMP1, GRK3, GLRX, UBR7, TUBD1, LAPTM5, LTBP1, RPS3, SPTSSB, RCL1, FKBP15, GTF2IRD1, CRTAP, SUFU, TRIM44, OPCML, RPAP2, HTR7, TRPV3,
HSDL2, ZFP91, PPT2, CDC42BPB, PALD1, NDRG4, NISCH, KCNA5, LOC100507391, CPNE5, GATA4, NFATC1, UTP18, C1orf52, MICB, OMA1, ZNF429, KIF17, SPAST, RGS20, FBXL2, WIPF1, FAHD1, CTNNA2, ALAD,
ERC1, TMPRSS11D, CDH22, KPNA1, MAST4, PARP9, PRKCA, PLCB4, RBMS3, RNF10, LPCAT1, STIMATE-MUSTN1, CDC34, GYS2, CRYAB, NUP50, WFDC9, YBX1, PSD3, FBXO31, UST, GRIA1, CYP26B1, FURIN, CD34,
PLPP4, NCOA1, FAM107B, STAC, DMXL2, CCDC88A, CSRNP3, SEMA3G, CDCA7, APOL4, RDH10, AGAP1, KLF12, ARHGAP40, CRYBG2, ZNF75A, KAT6A, CUL5, TMCO4, NARS2, HK2, SLC24A4, IDI2-AS1, RHOJ, KREMEN1,
POU5F1, IGFBPL1, SCN8A, ZNF221, INPP1, KLHL41, HLA-DMB, HDLBP, PLS1, SYNPR, PSMG2, LYPD5, PITPNC1, FNDC7, ATM, COG5, AMPD3, TMEM63B, GCK, C6, TMC2, FBXO7, IMMP2L, LOC100507560, DIO1,
PID1, CSRNP2, NID1, NECAP1, LOC100130987, SPATA13, CTLA4, LACTB, MAL2, FAM162A, LECT2, KDM4C, LSS, KLHDC8B, LOC100505718, ANO3, LOC100506498, ALG10, IL23R, ATP2B4, MOV10L1, ATG3, NTNG2, PROP1, BBS12,
ZNF767P, LRRC69, CHRNA3, ZDHHC7, RIPK1, UBE2E1, SCLY, ZBTB43, PEX5L, ANKRD44, SLAIN1, MED24, SRPK2, SLC38A9, GDPD5, RGS13, CHRM5, RNF31, RYR3, LIPC, CNGA3, AK3, FBXL17, CEACAM16, PDZD2,
C12orf56, KIRREL1, NPAS3, CHST3, KCNQ5, CBLB, CEP63, RGS6, LOC100130357, SLC17A7, ODF1, LHFPL3, FOCAD, CRPPA, ODAD2, TANC1, LCOR, PPP2R5E, SULT1E1, ATP8B4, KLF3, ZCCHC14, ADAMTS12, EFL1, SLC25A13,
ZBTB40, SNAP91, CCDC170, ANKRD11, POLQ, MXI1, APOBEC3H, CPEB1, ILF2, SLC44A4, PHF2P1, TLL1, CALCR, TCF19, CENPF, ARMC9, CFAP58, SLC51A, USP10, APBA2, CLPB, HERC2, CAST, KAT2B, TNKS,
LOC100287329, ZFAND4, LINC00189, GPSM3, HLA-DQA2, DCC, SMAD6, MECOM, TRAPPC9, KLHL32, CPS1, C6orf47, FARP1, CACNA1C, NFKBIL1, OGFRL1, FRMD8, NCR3, PTPRG, RAD1, PCSK6, IQSEC3, BAIAP2, FRMD5, SUPT3H,
MAN1B1, MAP2, ARFGEF1, GALNT1, SPMIP2, EGFR, SHROOM3, LOC146513, CTU2, ZMYND15, TAB2, JMJD4, TTYH1, LPP, LOC100507195, MME, PRDM10, ALKBH6, CHST11, ANKFN1, TPK1, NRXN3, CHD9, PCDH9, ADAMTSL3,
ERBB4, PXDNL, ZNF385D, CYP2C8, DOCK1, BCAS3, SCG3, GPANK1, CLIP3, POLR1HASP, USP45, GNA14, PAX2, SCARB1, SLX9, LHPP, ALPK3, FGF12, LPA, GRIN2B, RPS6KA2, KCNJ3, DEUP1, SDHAF3, CADM1,
GPA33, ADARB2, FGGY, AIFM2, SP100, RECQL, GTSF1, RNF168, AHI1, FAM13A, DCLK1, MEMO1, LINC00540, ARMC8, DPH6, MRPL23, ARHGEF10, SEZ6L, SRD5A3, EIF3E, C6orf89, ASS1, FBLN1, TFEC, NGEF,
LDB2, PPA2, TBC1D22A, MACROD1, LIMCH1, GBA3, DOP1A, MLPH, PRR16, KIF13B, GNAI1, NUDT3, PITPNM3, DOCK5, DGKI, TMEM222, CEP128, SCHIP1, PCDH15, SORCS1, AKNAD1, SERPINB11, HS3ST4, GARIN1B, LOC339862,
ABCC11, CADM2, PKHD1, GABRB1, AADACL3, WHRN, ARID1A, ATP6V1E1, LOC728755, LUZP2, SBF2, MAD1L1, UBE2W, IQCJ, KCNB1, ELOVL6, NTM, INSC, LOXHD1, MTHFR, SLIT3, MROH2A, RAI1, MTUS1, ADGRB3,
OSBPL8, ONECUT2, TMEM165, NKAIN3, LYN, SAMD3, FAM111B, RELN, KIF16B, PDZRN3, MICOS10-NBL1, DCAF4, FAM163A, THADA, NUP160, SPTBN1, LRP5L, KMO, SCN3A, CSPP1, MAN2B2, SLC8A1, LINC01621, PADI3, PARD3B,
CFAP299, CD38, FGF6, SGCD, ENTREP2, PELP1, SNAP25, IRAK3, NXPH1, OSBPL1A, ABCC5, FRMD6, LINC00578, SGK1, SNCA, SLC9A9, SEMA3E, TOX, CLOCK, TRMT9B, HLA-DPB1, LACTB2, PDCL2, APAF1, IKBIP,
ABCA8, ZFYVE1, NETO1, SLC2A5, TCF3, SLC22A1, CPM, CACHD1, RFX2, RBFOX3, DARS1, ADSL, POP4
